# resistance to chemicals: decreased (mercury dichloride)

Organism: Saccharomyces cerevisiae S288C
Source: Saccharomyces Genome Database phenotype annotations

Genes whose perturbation gives this phenotype (30):
- ACK1 (Ack1p): null, homozygous diploid, systematic mutation set PMID:24360837
- ANP1 (Anp1p): null, homozygous diploid, systematic mutation set PMID:24360837
- ARO7 (chorismate mutase ARO7): unspecified, classical genetics PMID:3916807
- ARP5 (actin-related protein ARP5): null, homozygous diploid, systematic mutation set PMID:24360837
- CCW12 (Ccw12p): null, heterozygous diploid, systematic mutation set PMID:24360837
- EDE1 (Ede1p): null, homozygous diploid, systematic mutation set PMID:24360837
- FUN12 (translation initiation factor eIF5B): null, heterozygous diploid, systematic mutation set PMID:24360837
- FYV8 (Fyv8p): null, homozygous diploid, systematic mutation set PMID:24360837
- HSP150 (heat shock protein HSP150): null, heterozygous diploid, systematic mutation set PMID:24360837; null, homozygous diploid, systematic mutation set PMID:24360837
- IDP1 (isocitrate dehydrogenase (NADP(+)) IDP1): null, homozygous diploid, systematic mutation set PMID:24360837
- JIP3 (Jip3p): null, homozygous diploid, systematic mutation set PMID:24360837
- KRE1 (Kre1p): null, homozygous diploid, systematic mutation set PMID:24360837
- MIG2 (Mig2p): null, heterozygous diploid, systematic mutation set PMID:24360837
- MNN10 (alpha-1,6-mannosyltransferase): null, homozygous diploid, systematic mutation set PMID:24360837
- MNN11 (alpha-1,6-mannosyltransferase): null, homozygous diploid, systematic mutation set PMID:24360837
- MRX15 (Mrx15p): null, homozygous diploid, systematic mutation set PMID:24360837
- MSN5 (karyopherin MSN5): null, heterozygous diploid, systematic mutation set PMID:24360837
- NAB6 (Nab6p): null, homozygous diploid, systematic mutation set PMID:24360837
- PAC2 (Pac2p): null, heterozygous diploid, systematic mutation set PMID:24360837
- PAL1 (Pal1p): null, homozygous diploid, systematic mutation set PMID:24360837
- RHO1 (Rho family GTPase RHO1): null, heterozygous diploid, systematic mutation set PMID:24360837
- SCP160 (Scp160p): null, homozygous diploid, systematic mutation set PMID:24360837
- SNF7 (ESCRT-III subunit protein SNF7): null, heterozygous diploid, systematic mutation set PMID:24360837
- SOP4 (Sop4p): null, homozygous diploid, systematic mutation set PMID:24360837
- SPC98 (Spc98p): null, heterozygous diploid, systematic mutation set PMID:24360837
- TRM9 (tRNA (carboxymethyluridine(34)-5-O)-methyltransferase): null, homozygous diploid, systematic mutation set PMID:24360837
- UTH1 (SUN family protein UTH1): null, homozygous diploid, systematic mutation set PMID:24360837
- VAN1 (Van1p): null, homozygous diploid, systematic mutation set PMID:24360837
- VTH1 (signal sequence-binding protein): null, heterozygous diploid, systematic mutation set PMID:24360837
- YLR111W (uncharacterized protein): null, heterozygous diploid, systematic mutation set PMID:24360837; null, homozygous diploid, systematic mutation set PMID:24360837

Parent terms: is a resistance to chemicals: decreased
